mitochondrion (part 1 of 2)
Rattus norvegicus, Gene Ontology annotations

A semiautonomous, self replicating organelle that occurs in varying numbers, shapes, and sizes in the cytoplasm of virtually all eukaryotic cells. It is notably the site of tissue respiration.

Identifier: GO:0005739
Synonyms: mitochondria
Parent terms: is a intracellular membrane-bounded organelle; part of cytoplasm
Child terms with annotated genes: mitochondrial envelope (833); mitochondrial matrix (422); mitochondrial protein-containing complex (169)
Aspect: cellular component
Evidence codes: EXP inferred from experiment; IBA biological aspect of ancestor; IDA direct assay; IEA electronic annotation; IMP mutant phenotype; ISO sequence orthology; ISS sequence or structural similarity; NAS non-traceable author statement; TAS traceable author statement

Genes annotated directly (171):
- Abcd3: located in, IDA PMID:19010322
- Acaa2: is active in, IBA | located in, EXP PMID:16476568; IEA; ISO
- Acat1: is active in, IBA | located in, IDA PMID:17180682; ISS; IEA; ISO
- Aco2: is active in, IBA | located in, EXP PMID:16341586; IEA; ISO
- Acsl1: located in, IMP (part of fibroblast; part of adipocyte) PMID:23024797; IDA PMID:24503477; IEA; ISO
- Acsm4: located in, EXP PMID:12709059; IEA
- Adcy10: is active in, IEA; ISO | located in, EXP PMID:12475901; IDA PMID:22106416; IDA PMID:23729662; IEA; 1 more
- Ago2: located in, IDA PMID:22518031; IDA PMID:27029769
- Agxt: located in, TAS PMID:7813517
- Agxt2: is active in, IBA; IEA; ISO | located in, EXP PMID:2123486; IDA PMID:2393662; ISS; IEA; 1 more
- Aldh2: is active in, IDA PMID:1898068; IBA; ISO | located in, IEA
- Amacr: is active in, IBA | located in, EXP PMID:11060359; IDA PMID:7649182; IEA; ISO
- Ambra1: colocalizes with, IEA | is active in, ISO | located in, IEA; ISO
- Arg2: is active in, IBA | located in, IDA PMID:14871882; IDA PMID:16537391; ISS; IEA; 1 more
- Asah2: located in, IDA PMID:21613224; ISO
- Atcay: located in, EXP PMID:19861499
- Atp5f1a: located in, EXP PMID:17575325; IEA; ISO
- Bad: is active in, IBA | located in, IDA PMID:16737462; ISO
- Bcat2: is active in, IDA PMID:8381418; IBA | located in, EXP PMID:9165094; IEA; ISO
- Bckdk: is active in, IBA | located in, EXP PMID:29779826; IEA; ISO
- Bcl2: located in, IDA PMID:15036620; ISO
- Bcl2l1: located in, IDA PMID:16737462; ISO
- Bcl2l2: located in, IDA PMID:15036620
- Becn1: colocalizes with, IEA | located in, IEA; ISO
- Bid (BH3 interacting domain death agonist): is active in, IBA | located in, IDA PMID:15036620; IEA; ISO
- Bloc1s2: located in, ISO; ISS PMID:18188704
- Ca5a: is active in, IBA | located in, EXP PMID:7937950; IEA; ISO | part of, IEA
- Calr: located in, IDA PMID:25087122
- Camk2a: located in, ISS (part of heart); ISO
- Cavin1: located in, IEA; ISO; ISS PMID:15242332
- Ckb: is active in, ISS; ISO | located in, ISS; IEA
- Clic4: located in, EXP PMID:26777142; IEA; ISO
- Clic5: located in, EXP PMID:26777142; IEA
- Clybl: is active in, ISO | located in, IEA
- Coq7: is active in, IEA; ISO | located in, ISO
- Coq9: is active in, IEA; ISO | located in, ISS; IEA
- Cps1: located in, IDA PMID:14561759; IEA; ISO
- Cpt1b: is active in, IBA | located in, IDA PMID:8636126; IEA; ISO
- Cs: located in, IDA PMID:15809022; ISO
- Cyp11a1: located in, IDA PMID:2170421; ISO
- D2hgdh: is active in, IBA | located in, IDA PMID:15070399; IEA; ISO
- Dguok: is active in, IBA; IEA; ISO | located in, ISO
- Dhfr: is active in, IBA | located in, IDA PMID:25980602; IEA; ISO
- Disc1: located in, EXP PMID:12506198; IEA; ISO
- Dlst: is active in, IBA | located in, IDA PMID:9405249; ISO
- Drd4: located in, IDA PMID:11902112
- Ech1: is active in, IBA | located in, IDA PMID:9417087; IEA; ISO
- Echdc3: is active in, IBA | located in, IDA PMID:11009615; IEA
- Eci1: is active in, IBA | located in, IDA PMID:11781327; ISO
- Eci2: is active in, IBA | located in, EXP PMID:11781327; IEA; ISO
- Eif2s1: is active in, ISS; IEA; ISO | located in, ISS; IEA
- Esr2: located in, IDA PMID:15024130; ISO
- Fars2: is active in, IBA | located in, IDA PMID:26553276; IEA
- Fastkd2: located in, ISS; ISO; ISS PMID:20869947
- Fastkd3: located in, ISS; IEA; ISO; ISS PMID:20869947
- Fdxr: is active in, IBA; ISO | located in, IDA PMID:2170421; ISO
- Fem1a: is active in, ISS; ISO | located in, ISS; IEA; ISO
- Fh: is active in, IBA | located in, EXP PMID:2914923; IEA; ISO
- Fxn: is active in, IBA | located in, IDA PMID:21863062; IEA; ISS; ISO
- Fyn: located in, IDA (part of cardiac muscle cell; part of perinuclear region of cytoplasm) PMID:27525436
- Gatm: located in, IDA PMID:2257950; IDA PMID:7792296; ISO
- Gch1 (GTP cyclohydrolase 1): located in, IDA PMID:22479495
- Gck (glucokinase): located in, EXP PMID:16542652; IEA; ISO
- Gckr: located in, EXP PMID:16542652; IEA
- Gk: is active in, ISS; IBA; ISO | located in, ISO
- Gls (glutaminase): is active in, IBA | located in, EXP PMID:1991024; IEA; ISO
- Glyatl2: is active in, IBA | located in, IEA; ISS
- Glyctk: located in, IDA PMID:6252205; ISO
- Got2 (glutamic-oxaloacetic transaminase 2): is active in, IBA; ISO | located in, ISS; ISO
- Gpx4: is active in, IBA | located in, EXP PMID:1556123; IEA; ISO
- Gsr: is active in, IBA | located in, ISS; IEA
- Hap1: is active in, IBA | located in, EXP PMID:9742138; IEA
- Hibadh: is active in, IDA PMID:18284611; IBA | located in, IEA
- Hk1: located in, ISO | part of, IDA PMID:2457393
- Hoga1: is active in, IEA; ISO | located in, IEA
- Hspa1l: located in, IDA PMID:18385140
- Hspa9: is active in, IBA | located in, EXP PMID:7811387; IEA; ISO
- Idh3a: is active in, IBA | located in, NAS PMID:14555658; IEA; ISO
- Idh3b: is active in, IBA | located in, NAS PMID:14555658; IEA; ISO
- Idh3g: is active in, IBA | located in, NAS PMID:14555658; ISS; IEA; ISO
- Kansl2: is active in, IEA; ISO | located in, ISS; IEA
- Kif1b: is active in, ISO | located in, IDA PMID:17571083; ISO
- Klc3: located in, EXP PMID:12594206; IDA PMID:15464570; ISS; IEA; 1 more
- Kyat1: is active in, IBA | located in, IDA PMID:7796908
- Lig3 (DNA ligase 3): is active in, IEA; ISO | located in, ISO
- Lipe: located in, ISS PMID:15242332
- Lipf: located in, IDA PMID:15809022
- Lonp1: is active in, IEA; ISO | located in, IEA; ISO
- Lrpprc: colocalizes with, ISS | is active in, IBA | located in, IEA; ISO
- Lyrm2: located in, IEA; ISS
- Map2k1: located in, TAS PMID:19565474; IEA
- Map2k2: located in, TAS PMID:19565474; IEA
- Mapk1: located in, TAS PMID:19565474; ISO
- Mapk3: located in, TAS PMID:19565474; IEA
- Mb: located in, IDA PMID:23195625
- Me1: is active in, IBA | part of, IDA PMID:9681477
- Mecr: is active in, IBA | located in, IDA PMID:12654921; IEA; ISO
- Mettl9: is active in, IBA; ISO
- Mgst1: is active in, IDA PMID:27913278; IBA | located in, ISO
- Mir181c: located in, IDA PMID:22518031
- Mpst: is active in, IBA | located in, IDA PMID:9749958; IEA; ISO
- Mrpl14: is active in, IBA | located in, EXP PMID:9857009; IEA; ISO
- Mrpl22: located in, EXP PMID:9857009; IEA; ISO
- Mrpl30: located in, EXP PMID:9857009; IEA; ISO
- Mrpl40: located in, EXP PMID:9857009; IEA; ISO
- Mrpl41: located in, EXP PMID:9857009; IEA; ISO
- Mrpl42l1: located in, EXP PMID:9857009; IEA
- Mrrf: is active in, ISS; IBA; IEA; ISO | located in, ISS; IEA
- Msra: located in, EXP PMID:17907003; IEA; ISO
- Mtfmt: is active in, IBA | located in, ISS; IEA
- Mtrf1: is active in, IBA; IEA; ISO
- Mtrf1l: is active in, ISS; IBA; ISO | located in, ISS; IEA; ISO
- Napa (NSF attachment protein alpha): located in, IDA PMID:12663329
- Nat8l: located in, IDA PMID:18621030; IEA
- Ndufa13: located in, IDA PMID:17523870; IEA; ISO
- Ndufa9: is active in, IBA; ISO
- Nenf: located in, IDA PMID:31536960; IEA; ISO
- Ngfr: located in, IDA PMID:22138126
- Nol3: is active in, IBA | located in, IDA PMID:10590251; IDA PMID:12191471; IDA PMID:16639714; IEA; 1 more
- Nos1: located in, IDA PMID:16537391; ISO
- Nox4 (NADPH oxidase 4): located in, IDA (part of cardiac muscle cell; part of perinuclear region of cytoplasm) PMID:27525436; ISO
- Ntrk1: located in, IDA PMID:22138126
- Nudt9: is active in, IBA; IEA; ISO | located in, ISS; IEA; ISO
- Oat: is active in, IBA; IEA; ISO | located in, IDA PMID:14871882; IEA; ISO
- Oprk1: located in, IDA PMID:26365878
- Oprm1 (opioid receptor, mu 1): located in, IDA PMID:26686371
- Osgepl1: is active in, ISS; IBA; ISO | located in, IEA; ISO
- Park7: is active in, IBA | located in, IDA PMID:31536960; ISS; IEA; ISO
- Pdp1: is active in, IBA | located in, IDA PMID:9651365; IEA; ISO
- Pdp2: is active in, IBA | located in, IDA PMID:9651365; IEA
- Pgs1: is active in, IBA; IEA; ISO | located in, IEA
- Phb2: is active in, IBA | located in, IDA PMID:19116139; ISO
- Pink1: is active in, IBA; ISO | located in, IDA PMID:31536960; IEA; ISO
- Pla2g6: is active in, IBA; ISO | located in, ISS; IEA; ISO
- Plaat1: located in, ISS
- Plin5: located in, IDA PMID:22127648
- Prdx5: is active in, IBA | located in, IDA PMID:14561759; ISS; IEA; ISO
- Prkn: colocalizes with, IDA (existence overlaps mitochondrial depolarization) PMID:20457763 | located in, IEA; ISS; ISO
- Proca1: located in, ISS
- S100a1: is active in, ISO | located in, ISS; IEA
- Sarm1: is active in, IBA; ISO | located in, ISS; IEA; ISO
- Sh3bp5: located in, IDA PMID:15158451; IEA
- Sirt5: is active in, IBA; ISO | located in, ISS; IEA; ISO
- Slc22a4: located in, IDA PMID:34252480; IEA; ISO
- Slc25a16: is active in, IBA | located in, ISS; IEA
- Slc25a25 (solute carrier family 25 member 25): is active in, IBA | located in, IDA PMID:15054102; IEA; ISO
- Slc25a45: is active in, IBA; IEA; ISO | located in, IEA
- Slc30a7 (solute carrier family 30 member 7): located in, IDA PMID:29307859; IEA
- Slc8b1: located in, IDA (part of heart) PMID:20018762; IEA; ISO
- Snca: located in, IDA PMID:11943812
- Spata18 (spermatogenesis associated 18): is active in, ISO | located in, ISS; ISO
- Spata19: located in, IDA PMID:11967211; IEA; ISO
- Stub1 (STIP1 homology and U-box containing protein 1): located in, IDA PMID:29934347; IEA
- Synj2: located in, EXP PMID:10357812; IEA
- Tamm41: is active in, IBA; ISO
- Tax1bp1 (Tax1 binding protein 1): is active in, IEA; ISO | located in, ISS; IEA
- Tbrg4: located in, IEA; ISO; ISS PMID:20869947
- Tert: located in, IDA PMID:21937513; IEA; ISO
- Tfam: is active in, IEA; ISO | located in, ISS; IEA; ISO
- Tgm2: is active in, IBA | located in, EXP PMID:16341586; IEA; ISO
- Th: located in, IDA PMID:11943812
- Timcc: located in, IDA PMID:25305078
- Timm50: is active in, IEA; ISO | located in, ISO
- Tomm40 (translocase of outer mitochondrial membrane 40): located in, IDA PMID:10980201; ISO
- Traf3: is active in, IEA; ISO | located in, IEA; ISO
- Trak2: is active in, IBA | located in, IDA PMID:19528298; IEA
- Txn2: is active in, IBA; ISO | located in, EXP PMID:9006939; IEA; ISO
- Txnrd2: is active in, IBA | located in, IDA PMID:9988709; IEA; ISO
- Ucp1: located in, IDA PMID:22952235; IEA; ISO
- Wdr26 (WD repeat domain 26): located in, EXP PMID:22448652; IEA
- Yrdc: is active in, ISS; IBA; ISO | located in, ISS; IEA

Genes annotated directly: is active in, IBA | located in, ISS; IEA; ISO (65):
- Dele1 (DAP3 binding cell death enhancer 1)
- Ddah2 (DDAH family member 2, ADMA-independent)
- C1h10orf88 (similar to human chromosome 10 open reading frame 88)
- Wdr81 (WD repeat domain 81)
- Hsdl2 (hydroxysteroid dehydrogenase like 2)
- Rsad2 (radical S-adenosyl methionine domain containing 2)
- Nadk2 (NAD kinase 2, mitochondrial)
- Pmaip1 (phorbol-12-myristate-13-acetate-induced protein 1)
- Tspoap1 (TSPO associated protein 1)
- Mterf3 (mitochondrial transcription termination factor 3)
- Isca1 (iron-sulfur cluster assembly 1)
- Gcsh (glycine cleavage system protein H)
- Slc25a41 (solute carrier family 25, member 41)
- Ndufaf7 (NADH:ubiquinone oxidoreductase complex assembly factor 7)
- Ca5b (carbonic anhydrase 5B)
- Mrpl24 (mitochondrial ribosomal protein L24)
- Tyms (thymidylate synthetase)
- Noct (nocturnin)
- Hpdl (4-hydroxyphenylpyruvate dioxygenase-like)
- Akap1 (A-kinase anchoring protein 1)
- Gadd45gip1 (GADD45G interacting protein 1)
- Nme6 (NME/NM23 nucleoside diphosphate kinase 6)
- Abat (4-aminobutyrate aminotransferase)
- Them4 (thioesterase superfamily member 4)
- Hspe1 (heat shock protein family E (Hsp10) member 1)
- Mmadhc (metabolism of cobalamin associated D)
- Prdx3 (peroxiredoxin 3)
- Aldh5a1 (aldehyde dehydrogenase 5 family, member A1)
- Hsdl1 (hydroxysteroid dehydrogenase like 1)
- Ndufaf5 (NADH:ubiquinone oxidoreductase complex assembly factor 5)
- Gfer (growth factor, augmenter of liver regeneration)
- Mtfr1 (mitochondrial fission regulator 1)
- Gars1 (glycyl-tRNA synthetase 1)
- Tsfm (Ts translation elongation factor, mitochondrial)
- Hrk (harakiri, BCL2 interacting protein)
- G0s2 (G0/G1switch 2)
- Abcb8 (ATP binding cassette subfamily B member 8)
- Alas2 (5'-aminolevulinate synthase 2)
- Mrps10 (mitochondrial ribosomal protein S10)
- Ecsit (ECSIT signaling integrator)
- Armcx1 (armadillo repeat containing, X-linked 1)
- Fahd1 (fumarylacetoacetate hydrolase domain containing 1)
- Fmc1 (formation of mitochondrial complex V assembly factor 1)
- Aars2 (alanyl-tRNA synthetase 2, mitochondrial)
- Sod1 (superoxide dismutase 1)
- Atpsckmt (ATP synthase c subunit lysine N-methyltransferase)
- Gls2 (glutaminase 2)
- Adhfe1 (alcohol dehydrogenase, iron containing, 1)
- Dnm1l (dynamin 1-like)
- Armcx6 (armadillo repeat containing, X-linked 6)
- Tmem126a (transmembrane protein 126A)
- Cyp1b1 (cytochrome P450, family 1, subfamily b, polypeptide 1)
- Rexo2 (RNA exonuclease 2)
- Taco1 (translational activator of cytochrome c oxidase I)
- Sugct (succinylCoA:glutarate-CoA transferase)
- Gpx1 (glutathione peroxidase 1)
- Elac2 (elaC ribonuclease Z 2)
- Glud1 (glutamate dehydrogenase 1)
- Hsd17b10 (hydroxysteroid (17-beta) dehydrogenase 10)
- Abhd10 (abhydrolase domain containing 10, depalmitoylase)
- Xpnpep3 (X-prolyl aminopeptidase 3)
- Cox14 (cytochrome c oxidase assembly factor COX14)
- Nfs1 (NFS1 cysteine desulfurase)
- Sardh (sarcosine dehydrogenase)
- Gtpbp3 (GTP binding protein 3)

Genes annotated directly: located in, IEA; ISO (287):
Mpc2, Coq8b, Slc25a28, Mrps11, Slc25a46, Smpd5, Armc1, Lrrk2, Dhrs2, Acacb, Ucp2, Kgd4, Ndufv3, Cox5a, Polg2, Timm29, Nr3c1, Mrpl53, Sfxn2, Spg7, Pusl1, Coa6, Msrb2, Fastkd1, Fkbp8,
Fastkd5, Nags, Apool, Aifm2, Mipep, Cryab, Foxred1, Atp5pb, Nnt, Ndufs3, Cyp11b2, Ccn6, Rab5if, Atp5pf, Mrps18c, Atg4d, Tfb1m, Poldip2, Endog, Uqcrfs1, Mrpl48, Aim2, Chchd2, Dnajc19, Fancg,
Mtx3, Mlycd, Mrpl42, Mthfd2, Ubb, Cyp11b3, Dnajc11, Ywhah, Serac1, Ticam1, Marchf5, Clpp, Mcub, Sdhb, Hkdc1, Ass1, Lgals12, Noa1, Nme4, Mrps21, Xrcc3, Cfap410, Casp2, Acsm1, Mgarp,
Alkbh1, Mrps2, Mterf1, Sfxn3, Pus10, Nsun4, Jtb, Hebp2, Gldc, Afg3l2, Iscu, Mrpl39, Micos13, Tomm70, Tdrkh, Slc25a32, Apoo, Ifih1, Cox16, Mrpl13, Hs1bp3, Ndufc1, Pycard, Twnk, Tnrc18,
Timm9, Bphl, Romo1, Tspo, Samd9l, Coq5, Ptcd2, Rpusd4, Ndufa8, mt-Co2, Pmpca, Atp5pd, Pak5, Ccm2, Mpdu1, Nthl1, Fis1, Slc30a9, Trap1, Rad51c, Ndufs8, Mrpl32, Gdap1, Sfxn5, Acot13,
Dap3, Acad10, Mrps17, Mrpl19, Trak1, Mrps5, Cox15, Nsun2, Acss3, Miga1, Mrpl54, Oxa1l, Pnkd, C1qbp, Usp15, Fen1, Rmnd1, mt-Cytb, Cpox, Mrm3, Mettl13, Rab29, Timm8a1, Mrpl43, Mtrfr,
Mrpl4, Zfyve1, Erbb4, Usp30, Tmem141, Mrps24, Syne2, Mrps34, Ndufs2, Coa3, Fn3k, Mrpl27, Mrps18b, Wasf1, Hsh2d, Chchd1, Coa4, Dok7, Parp1, Irf3, Ptcd3, Uqcrc1, Cibar1, Top1mt, Cnp,
Ercc6l2, Slc25a26, Chchd2l3, Tango2, Slc25a13, Sfxn4, Mgme1, Mcl1, Cox4i1, C1h19orf12, Ndufaf8, Ddit4, Ndufb5, Bnip3l, Pycr1, Tardbp, Wwox, Mtif2, Pex11b, Agtpbp1, Sack1a, Pet117, Mrpl50, Ndufb9, Ndufb8,
Hdhd5, Etfdh, Mrpl12, Slc25a44, Pank2, Pmpcb, Rpusd3, Nrde2, Polrmt, Cox19, Rap1gds1, Me2, Adss2, Ndufa12, Mrps9, Ube3b, Mtarc1, Slirp, Abce1, Atp5f1d, Pdha1, Mrpl10, Nudt13, Mcu, Atp5mf,
Tigar, Crat, Mrps12, Pdha2, Ucp3, Gps2, Sdhc, Apex1, Mrps16, Oma1, Apex2, Sacs, S1pr4, Sult4a1, Gcdh, Plekhn1, Sirt4, Alkbh7, Vwa8, Nubpl, Perp, Pfdn4, Mrpl47, Mrps18a, Mthfd1l,
Slc25a30, Chchd3, Mrpl15, Ethe1, Sfxn1, Nsun3, Chchd10, Akap10, Ern1, Fastk, Mrpl58, Nod2, Ak4, Nit1, Slc25a2, Sqstm1, Tfb2m, Ccr7, Immp1l, Oxr1, Mrps6, Mrpl49, Ripk1, Grsf1, Mrpl51,
Mrps15, Pld5, Iba57, Timm10, Cox11, Ldhd, Mrpl18, Qtrt2, Tefm, Uqcrq, Pitrm1, Mrps30

Genes annotated directly: is active in, IBA | located in, IEA (30):
Gcshl1, Slc25a54, Gatd3a, Ears2l1, Cox6b2, Pdss2, Aadat, AABR07067762.1, Pdss1, Mrps33, Lars2, Mtif3, 4933405O20Rikl, Phb1l2, Raf1, Mars2, Gga2, Gfm1, LOC100911093, Echdc2, Micos10, Slc25a43, Suox, ENSRNOG00000069013, ENSRNOG00000070521,
Suclg2, ENSRNOG00000069283, Hspd1l2, Rida, Sdhaf3

Genes annotated directly: located in, ISO (254):
Cry1, Fpgs, Arl16, Abhd12, Tmem14cl1, Mff, Slc25a5, Gstm2, Siva1, Grpel1, Styxl1, Synj2bp, Slc6a13, Phyhip, Siah3, Slc25a3, Snap23, Mfn1, Crym, Bcs1l, Ndufb11, Slc25a27, Cox6c, Exog, Pam16,
Asb11, Cry2, Caprin2, Cisd1, Hscb, Gstm1, Tmco1, Ppp3cc, Fbxo24, Tdh, Nipsnap2, Opa1, Slc44a2, Exd2, Cert1, Mrps35, Bag5, Cuta, Capn1, Guk1, Usp48, Pdk3, Naxd, Mobp, Acsbg2,
Pde2a, Map1lc3b, Mrpl28, Letmd1, Pla2g4f, Mtx2, Mrps14, Mmp2, Arl2, Gsta4, Slc25a31, Cisd3, Cmc1, Cox5b, Cdkn2a, Armc12, Agpat5, Cyrib, Napg, Mapk8, Stap1, Atp5f1b, Eral1, Cidea, Hspa1a,
Vdac3, Moap1, Ccdc51, Prkce, Timm23, Tomm22, Tmem11, Septin4, Stard3, Vdac1, Gramd4, Pnpla4, Mapk9, Spata33, Tchp, Usp35, Agk, Shmt2, Trim34, Cyp2d4, Parg, Bak1, Mfn2, Sirt2, Myo19,
Mapk14, Akt1, Acp6, Trim31, Ndufa1, Trim27, Mterf2, Rdh13, Mrpl21, Ppp3ca, Hemk1, Ppif, Gsta5, Mrpl57, Degs1, Ogg1, Plscr3, Abcg1, Sphk2, Bax, Fam110b, Ndufs5, Slc25a10, Mrps22, Iqcn,
Sord, Acadvl, App, Sco1, Ogt, Ttc19, Lrrc10, Braf, Cfap91, Ilf3, Atp7b, Abcb10, Gja1, Chpf, Chchd2l2, Cox20, Slc25a19l1, Hspa1b, Ifit3, Mmp3, Acsl4, Mpc1, Fbxw7, Gsta2, Uqcr10,
Tmem70, Slc25a14, Ciapin1, Xaf1, Mtln, Orai2, Prkca, Hk2, Tmem14c, Rhot2, Ank2, Vasn, Wars2, Rab11fip3, Ppm1k, Coa5, Qtrt1, Capn10, Gabarapl1, Mrpl55, Ndfip2, Acad9, Timm17a, Efemp1, Uqcrbl1,
C15h14orf119, Ndufb6, Mmaa, Rnf144b, mt-Nd4, Parl, Casp4, Fundc2, Dhodh, Cyp2d1, Slc25a20, Ociad2, Dut, Ppa2, Asb9, Adck1, Nlrp5, Grpel2, Nos1ap, Msrb3, Tomm7, Ghitm, Uqcrh, Coasy, Rack1,
Nudt8, Zdhhc8, Akr1b15, Acot7, Tmem143, Plekho1, Cycs, Uqcrb, Nbr1, Mief2, Uqcc3, Slc44a1, Trim24, Prickle3, Slc11a2, Abhd6, Pdhx, Trim32, Timm44, Dnajc15, Dip2a, Hspa5, Mrpl44, Afg2a, Azin2,
Spmip6, Coxfa4, Pick1, Tmem71, Clic1, Tmem8b, Selenoo, Mrpl34, Atg13, Slc25a4, Pif1, Mrps28, Vps35, Acot2, Atp5mk, Ptrh2, Kif5b, Trub2, Vdac2, Ppp1r15a, Rad51, Stom, Cox6a1, Rgs2, Tbc1d15,
Mtch1, Slc25a12, Mrpl20, Cops5

Genes annotated directly: located in, ISS; ISO (22):
- Nudt1 (nudix hydrolase 1)
- Smcp (sperm mitochondria-associated cysteine-rich protein)
- Micu2 (mitochondrial calcium uptake 2)
- Abcb6 (ATP binding cassette subfamily B member 6)
- Pecr (peroxisomal trans-2-enoyl-CoA reductase)
- Stx17 (syntaxin 17)
- Mief1 (mitochondrial elongation factor 1)
- Rab7a (RAB7A, member RAS oncogene family)
- Sirt1 (sirtuin 1)
- Slc25a37 (solute carrier family 25 member 37)
- Ndufa11 (NADH:ubiquinone oxidoreductase subunit A11)
